GO term: CTP metabolic process
Species: Aspergillus nidulans FGSC A4
Database: Gene Ontology annotations
Description: The chemical reactions and pathways involving CTP, cytidine triphosphate.
Identifier: GO:0046036
Synonyms: CTP metabolism
Parent terms: is a nucleoside triphosphate metabolic process; is a pyrimidine ribonucleoside triphosphate metabolic process; is a pyrimidine ribonucleotide metabolic process
Child terms with annotated genes: CTP biosynthetic process (2)
Aspect: biological process
Evidence codes: IBA biological aspect of ancestor

Genes annotated directly (1):
- ANIA_00210 (apyrase): involved in, IBA

Further genes annotated to more specific terms (2):
- ANIA_00490 (putative CTP synthase)
- swoH
